purine nucleoside interconversion
Escherichia coli K-12, Gene Ontology annotations

The chemical reactions and pathways by which a purine nucleoside is synthesized from another purine nucleoside.

Identifier: GO:0019686
Parent terms: is a nucleobase-containing small molecule interconversion; is a purine nucleoside metabolic process
Aspect: biological process
Evidence codes: IDA direct assay

Genes annotated directly (1):
- deoD (purine nucleoside phosphorylase): acts upstream of or within, IDA PMID:235429
